Epiestriol
Homo sapiens, DSigDB

Evidence: text mining of abstracts

Genes named with it (8):
- AFP (alpha fetoprotein): PMID 20440736, 22380630, 21463216, 21819342, 24462966, 20624355
- BBS9 (Bardet-Biedl syndrome 9): PMID 21035810, 23288867, 21145681, 25025094, 24645527, 24209326
- BRD2 (bromodomain containing 2): PMID 22290549, 23669015, 21602145, 24718774, 24520983
- DNAI1 (dynein axonemal intermediate chain 1): PMID 22364171, 22364171, 20714121, 20624355, 23845775, 22263303
- ESR1 (estrogen receptor 1): PMID 24230975, 24802743, 21621810, 20826375, 20492690, 19452256
- INS (insulin): PMID 21933155, 21602145, 20004694, 22137494, 24711743, 24472692
- POMC (proopiomelanocortin): PMID 24027193, 24027193, 22004568, 20935111, 24520983
- SHBG (sex hormone binding globulin): PMID 23669015, 21336590, 20974489, 24718774, 24472692, 20943596
